GO term: MAP kinase kinase kinase kinase activity
Species: Gallus gallus
Database: Gene Ontology annotations
Description: Catalysis of the phosphorylation of serine and threonine residues in a mitogen-activated protein kinase kinase kinase (MAPKKK), resulting in activation of MAPKKK. MAPKKK signaling pathways relay, amplify and integrate signals from the plasma membrane to the nucleus in response to a diverse range of extracellular stimuli.
Identifier: GO:0008349
Synonyms: MAP4K activity; MAPKKKK
Parent terms: is a protein serine/threonine kinase activity
Aspect: molecular function
Evidence codes: IBA biological aspect of ancestor; IEA electronic annotation

Genes annotated directly (3):
- LOC107055388 (mitogen-activated protein kinase kinase kinase kinase 1-like): enables, IEA; IBA
- MAP4K3 (mitogen-activated protein kinase kinase kinase kinase 3): enables, IEA
- MAP4K5 (mitogen-activated protein kinase kinase kinase kinase 5): enables, IEA; IBA
